micromelia
Rattus norvegicus, Rat Genome Database disease ontology annotations

This developmental disease results in the presence of abnormally small extremities.

Identifier: DOID:9003004
Synonyms: nanomelia; smaller or shorter than typical limbs
Parent terms: is a bone development disease
Evidence codes: ISO sequence orthology

Genes annotated directly (6):
- Alpl (alkaline phosphatase, biomineralization associated): ISO from ClinVar PMID:17576681
- C2cd3 (C2 domain containing 3 centriole elongation regulator): ISO from ClinVar PMID:25741868
- Col1a2 (collagen type I alpha 2 chain): ISO from ClinVar
- Col2a1 (collagen type II alpha 1 chain): ISO from ClinVar PMID:15054848
- Fgfr3 (fibroblast growth factor receptor 3): ISO from ClinVar PMID:11157491
- Ihh (Indian hedgehog signaling molecule): ISO from ClinVar PMID:25741868
